Gene list: ttn
Organism: Homo sapiens
Source: Harmonizome dataset GeneRIF Biological Term Annotations
Set type: biological term
Association: gene-biological term associations from literature-supported statements describing functions of genes
Measurement: association by literature curation
titin. This gene encodes a large abundant protein of striated muscle. The product of this gene is divided into two regions, a N-terminal I-band and a C-terminal A-band. The I-band, which is the elastic part of the molecule, contains two regions of tandem immunoglobulin domains on either side of a PEVK region that is rich in proline, glutamate, valine and lysine. The A-band, which is thought to act as a protein-ruler, contains a mixture of immunoglobulin and fibronectin repeats, and possesses kinase activity. An N-terminal Z-disc region and a C-terminal M-line region bind to the Z-line and M-line of the sarcomere, respectively, so that a single titin molecule spans half the length of a sarcomere. Titin also contains binding sites for muscle associated proteins so it serves as an adhesion template for the assembly of contractile machinery in muscle cells. It has also been identified as a structural protein for chromosomes. Alternative splicing of this gene results in multiple transcript variants. Considerable variability exists in the I-band, the M-line and the Z-disc regions of titin. Variability in the I-band region contributes to the differences in elasticity of different titin isoforms and, therefore, to the differences in elasticity of different muscle types. Mutations in this gene are associated with familial hypertrophic cardiomyopathy 9, and autoantibodies to titin are produced in patients with the autoimmune disease scleroderma. [provided by RefSeq, Feb 2012] (NCBI Entrez Gene Database, 7273)

Genes (2):
- PGR (progesterone receptor)
- TTN (titin)
